Organism: Homo sapiens
Source: MSigDB 2026.2.Hs, GO biological process

Members (57):
- PTK2B (protein tyrosine kinase 2 beta)
- DMD (dystrophin)
- COL16A1 (collagen type XVI alpha 1 chain)
- CSF1 (colony stimulating factor 1)
- FERMT1 (FERM domain containing kindlin 1)
- KDR (kinase insert domain receptor)
- ANKRD28 (ankyrin repeat domain 28)
- CCL28 (C-C motif chemokine ligand 28)
- CIB1 (calcium and integrin binding 1)
- PTK2 (protein tyrosine kinase 2)
- MAP4K4 (mitogen-activated protein kinase kinase kinase kinase 4)
- TSC1 (TSC complex subunit 1)
- THY1 (Thy-1 cell surface antigen)
- NRP1 (neuropilin 1)
- GSK3B (glycogen synthase kinase 3 beta)
- CCL21 (C-C motif chemokine ligand 21)
- MYOC (myocilin)
- EFEMP2 (EGF-like fibulin extracellular matrix protein 2)
- CCL25 (C-C motif chemokine ligand 25)
- RAC1 (Rac family small GTPase 1)
- EMP2 (epithelial membrane protein 2)
- SFRP1 (secreted frizzled related protein 1)
- HPSE (heparanase)
- GFUS (GDP-L-fucose synthase)
- CCR7 (C-C motif chemokine receptor 7)
- ITGB1BP1 (integrin subunit beta 1 binding protein 1)
- ROCK1 (Rho associated coiled-coil containing protein kinase 1)
- DISC1 (DISC1 scaffold protein)
- TEK (TEK receptor tyrosine kinase)
- SMAD3 (SMAD family member 3)
- CDH13 (cadherin 13)
- RRAS (RAS related)
- CD36 (CD36 molecule (CD36 blood group))
- VEGFA (vascular endothelial growth factor A)
- DAG1 (dystroglycan 1)
- CX3CL1 (C-X3-C motif chemokine ligand 1)
- PLPP3 (phospholipid phosphatase 3)
- EPHA1 (EPH receptor A1)
- PLEKHA2 (pleckstrin homology domain containing A2)
- PTPRJ (protein tyrosine phosphatase receptor type J)
- LEF1 (lymphoid enhancer binding factor 1)
- SKAP1 (src kinase associated phosphoprotein 1)
- PPM1F (protein phosphatase, Mg2+/Mn2+ dependent 1F)
- RIN2 (Ras and Rab interactor 2)
- CEACAM6 (CEA cell adhesion molecule 6)
- CDK6 (cyclin dependent kinase 6)
- SDC4 (syndecan 4)
- UTRN (utrophin)
- FERMT2 (FERM domain containing kindlin 2)
- WNT4 (Wnt family member 4)
- CD3E (CD3 epsilon subunit of T-cell receptor complex)
- S100A10 (S100 calcium binding protein A10)
- ABL1 (ABL proto-oncogene 1, non-receptor tyrosine kinase)
- FUT1 (fucosyltransferase 1 (H blood group))
- HRG (histidine rich glycoprotein)
- CFL1 (cofilin 1)
- JUP (junction plakoglobin)

Gene list: GOBP_POSITIVE_REGULATION_OF_CELL_MATRIX_ADHESION
positive regulation of cell-matrix adhesion
Exact source: GO:0001954
